Organism: Homo sapiens
Source: Enrichr library ARCHS4 Kinases Coexp
Set type: genes whose expression correlates most with the named gene across public RNA-seq samples
Resource: http://amp.pharm.mssm.edu/archs4

Genes (298):
ABI3BP, ABL1, AC090094.1, ACKR4, ACO1, ACTN1, ADAM33, ADAM9, ADAMTS1, ADAMTS12, ADAMTS2, ADAMTS5, ADAMTSL1, ADGRA2, AEBP1, AFAP1, ALDH1L2, ALPK2, AMOTL2, ANGPTL2, ANTXR1, ANXA5, ARHGEF17, ARSJ, ATL3,
ATP2B4, ATP8B2, B3GNT9, BDKRB2, BGN, BMP1, BNC2, C1orf198, C1QTNF1, C1R, C1S, CALD1, CALHM5, CALU, CAPN2, CAV1, CAVIN1, CCDC80, CCN4, CCND1, CD109, CD151, CD248, CDH11, CDH13,
CEMIP, CHRM2, CKAP4, CLDN11, CLIC4, CLMP, CNOT12, COL12A1, COL14A1, COL15A1, COL16A1, COL1A1, COL1A2, COL3A1, COL4A2, COL5A1, COL5A2, COL6A1, COL6A2, COL6A3, COL8A1, COPZ2, CREB3L1, CRIM1, CRTAP,
CTHRC1, CTIF, CTSK, CYBRD1, CYTH3, DAB2, DCN, DKK3, DLC1, DNAJC13, DOCK1, DSEL, EFEMP2, EHD2, EMILIN1, EPAS1, EPS8, EVC, EXT1, EXT2, FAM114A1, FBLN2, FBLN5, FERMT2, FGF2,
FGF7, FKBP10, FKBP9, FMOD, FN1, FNDC3B, FOXF1, FRMD6, FSTL1, GALNT5, GAS1, GAS6, GBE1, GLIS1, GLT8D2, GNG12, GPC1, GPR176, GPX8, GREM1, H6PD, HDLBP, HEG1, HTRA1, IGFBP4,
IGFBP5, IGFBP7, IL1R1, IL6ST, IRS1, ISLR, ITGA11, ITGA5, ITGAV, ITGB1, ITGB5, ITGBL1, ITPRIPL2, JCAD, KANK2, KDELR3, KIRREL1, LAMA2, LAMA4, LAMB1, LAMB2, LAMC1, LAYN, LGALS1, LIMA1,
LMNA, LMO7, LOX, LOXL1, LOXL2, LPAR1, LRP1, LRRC32, LTBP1, LTBP2, MAP4, MARVELD1, MCFD2, MEDAG, MFAP4, MFAP5, MKX, MMP14, MMP2, MRC2, MRGPRF, MSRB3, MXRA5, MXRA7, MXRA8,
MYL9, MYLK, MYO1C, MYOF, NBL1, NDST1, NEK7, NFATC4, NID1, NID2, NNMT, NOTCH2, NRP1, NT5E, NTN4, OSMR, OSR1, OSR2, P3H3, P4HA2, PALLD, PALM2AKAP2, PAMR1, PARVA, PCDH18,
PCDHGA12, PCDHGB5, PCOLCE, PCOLCE2, PDE5A, PDGFRA, PDGFRB, PHLDB1, PKD2, PLOD1, PLPP3, PODN, POSTN, PRRX1, PRRX2, PTGIS, PTK7, PTPN14, PTPRM, PTX3, PXDC1, PXDN, QSOX1, RAB23, RAI14,
RASSF8, RBMS3, RCN3, RECK, RHOQ, RPS6KA2, RRAS, SASH1, SCARA3, SCARF2, SEC24D, SEC61A1, SEPTIN11, SERPINH1, SGCD, SH3BP4, SH3D19, SH3PXD2A, SH3PXD2B, SHC1, SLC38A2, SLIT3, SNAI2, SNED1, SNX18,
SNX33, SOCS5, SOD3, SPARC, SRPX, SSC5D, SSR3, STARD13, STC2, SULF1, SVEP1, SYDE1, TAGLN, TBX15, TBX3, TBX5, TEAD1, TGFB1I1, TGFBR2, THBS1, THBS2, TIMP2, TMEM119, TMTC1, TNC,
TNS1, TNS2, TNS3, TNXB, TPM4, TRAM2, TRHDE, TRIO, TUBB6, TWIST1, TWIST2, TWSG1, USP53, VASN, VCL, VEGFC, VIM, WIPI1, WNT5A, WNT5B, YAP1, ZCCHC24, ZNF469

Gene set: DDR2 human kinase ARCHS4 coexpression
